# B10 Regulatory B cell, Stomach, Gastric Cancer

Organism: Homo sapiens
Source: CellMarker 2.0
Tissue: Stomach
Condition: Gastric Cancer

Marker genes (4):
- CD27 (CD27 molecule): review (PMID 33193391)
- CD19 (CD19 molecule): review (PMID 33193391)
- CD38 (CD38 molecule): review (PMID 33193391)
- CD24 (CD24 molecule): review (PMID 33193391)

Papers: Phenotypes, Functions, and Clinical Relevance of Regulatory B Cells in Cancer. Frontiers in immunology 2020 (PMID 33193391)
